Relations of Homo sapiens OTULINL in MSigDB transcription factor motif sets, through Pathway Commons

OTULINL has its expression controlled by FOXJ2; FOXO3; FOXO4; PAX4.